Organism: Homo sapiens
Source: Rat Genome Database disease ontology annotations
Evidence codes: IAGP association of genotype and phenotype

Genes annotated directly (1):
- MRPS22 (mitochondrial ribosomal protein S22): IAGP from OMIM; IAGP from ClinVar PMID:17873122; IAGP from ClinVar PMID:25741868

Disease: ovarian dysgenesis 7
A 46 XX gonadal dysgenesis that has material basis in homozygous mutation in the MRPS22 gene on chromosome 3q23.
Identifier: DOID:0080499
Synonyms: ODG7
Parent terms: is a autosomal recessive disease; is a 46 XX gonadal dysgenesis
